MYO1E
Homo sapiens, Harmonizome dataset Pathway Commons Protein-Protein Interactions

myosin IE. This gene encodes a member of the nonmuscle class I myosins which are a subgroup of the unconventional myosin protein family. The unconventional myosin proteins function as actin-based molecular motors. Class I myosins are characterized by a head (motor) domain, a regulatory domain and a either a short or long tail domain. Among the class I myosins, this protein is distinguished by a long tail domain that is involved in crosslinking actin filaments. This protein localizes to the cytoplasm and may be involved in intracellular movement and membrane trafficking. Mutations in this gene are the cause of focal segmental glomerulosclerosis-6. This gene has been referred to as myosin IC in the literature but is distinct from the myosin IC gene located on chromosome 17. [provided by RefSeq, Jan 2012] (NCBI Entrez Gene Database, 4643)

Link: http://www.ncbi.nlm.nih.gov/gene/4643
Set type: interacting protein
Association: protein-protein associations from low-throughput or high-throughput protein-protein interaction data
Measurement: association by data aggregation

Genes (679):
AARS1, ABCD1, ACACA, ACADVL, ACBD5, ACLY, ACOT8, ACP1, ACSL3, ACSL4, ACSL5, ACSS2, ACTA2, ACTB, ACTG1, ACTG2, ACTN1, ACTN2, ACTN3, ACTN4, ADAP1, ADD1, ADD3, ADK, AFG3L2,
AGPAT5, AGPS, AGR2, AHCY, AHNAK, AIMP1, AIP, AKT1, ALAD, ALDH18A1, ALDH1B1, ALDH1L2, ALDH2, ALYREF, ANPEP, ANXA11, ANXA2, ANXA7, AP1B1, AP2B1, AP3B1, AP3S1, APEH, ARCN1, ARF1,
ARF3, ARF4, ARF5, ARF6, ARFGEF2, ARHGAP1, ARHGAP4, ARHGAP8, ARHGDIB, ARHGEF2, ARHGEF7, ARL1, ARL14EP, ARRB1, ASAH1, ASNS, ATAD1, ATAD3A, ATAD3C, ATG7, ATIC, ATL3, ATP1A1, ATP1A2, ATP1A3,
ATP1A4, ATP2A1, ATP2A2, ATP2A3, ATP2B1, ATP2B2, ATP2B3, ATP2B4, ATP4A, ATP5F1B, ATP6V1A, ATP6V1B2, ATP6V1H, ATXN10, B3GAT3, BABAM2, BAG6, BPNT1, BUB3, BZW1, BZW2, C11orf58, CAMK2D, CAND1, CANX,
CAP1, CAPG, CAPN2, CAPNS1, CAPZA1, CAPZA2, CAPZB, CARD9, CARS1, CASP3, CAT, CBS, CCDC22, CCT2, CCT3, CCT5, CCT6A, CCT7, CCT8, CD9, CDC37, CDH1, CDK1, CES2, CFL1,
CHI3L1, CHMP2A, CHMP4B, CKAP4, CLGN, CLIC1, CLTA, CLTC, CLTCL1, CNN2, CNOT10, CNOT11, CNOT3, CNOT9, COASY, COG1, COG4, COG6, COLGALT1, COPA, COPB1, COPB2, COPE, COPG1, COPG2,
COPS2, COPS3, COPS4, COPS5, COPS6, COPS7A, COPS7B, COPS8, COPZ1, CORO7, CPSF6, CPT1A, CSDE1, CSE1L, CSTF3, CTNNB1, CTNND1, CTPS1, CTPS2, CUL1, CUL2, CUL3, CUL4A, CUL4B, CYFIP1,
CYFIP2, CYRIA, CYRIB, CYTH1, CYTH2, CYTH3, DARS1, DCTN2, DDB1, DDOST, DHCR24, DHCR7, DHX15, DHX9, DIAPH1, DLST, DNAAF5, DNAJA1, DNAJA2, DNAJC9, DNM1, DNM1L, DNM2, DNM3, DOCK8,
DPYSL2, DRG1, DSTN, DTNA, DTYMK, DUSP23, DYNC1H1, DYNC1I2, DYNC1LI2, ECPAS, EEF1D, EEF1G, EEF2, EFHD2, EFTUD2, EHD1, EHD4, EIF3B, EIF3D, EIF3F, EIF3H, EIF4A1, EIF4A2, EIF4G1, EIF4G3,
ELMO1, ELMO2, EMD, ENO1, EPB41L2, EPCAM, ERAP1, ERGIC3, ERLIN1, ERLIN2, ESYT1, ESYT2, ETHE1, EXOC4, EXOC5, EZR, FAF2, FANCD2, FANCI, FAR1, FAR2, FASN, FDFT1, FIG4, FKBP8,
FLNA, FLNB, FLNC, FNTA, FNTB, FUBP1, G3BP1, G6PD, GALK1, GAPDH, GARS1, GART, GCN1, GDI1, GFPT1, GFPT2, GLMN, GMPS, GNA12, GNA13, GNAI2, GNAI3, GNAL, GNAO1, GNAS,
GNAT3, GNE, GNPAT, GPA33, GPN1, GRK2, GRK3, HADHA, HADHB, HARS1, HAT1, HEATR3, HLA-A, HLA-B, HLA-H, HMGB1, HNRNPD, HNRNPH1, HNRNPM, HNRNPR, HSD17B4, HSDL2, HSP90AA1, HSP90AA2P, HSP90AA4P,
HSP90AB1, HSP90AB2P, HSP90AB4P, HSP90B1, HSPA9, HSPD1, HUWE1, IARS1, IDH1, IDH2, IKBIP, IKBKB, IKBKG, ILF3, ILKAP, IMMT, IMPDH2, IPO4, IPO5, IPO7, IPO8, IPO9, IQGAP1, IQGAP2, IQGAP3,
ISOC1, ITGA6, ITGB1, ITGB2, ITGB4, KARS1, KCTD12, KHSRP, KIF5A, KIF5B, KIF5C, KLC1, KLC4, KNTC1, KPNB1, KRAS, KTN1, LANCL1, LAP3, LARS1, LASP1, LBR, LCP1, LDHA, LGALS3,
LGALS4, LLGL2, LMAN2, LPCAT1, LPCAT2, LRPPRC, LRRC59, LRRC8C, LTN1, M6PR, MAP7, MAPK1, MAPK3, MAPK8, MARCKSL1, MARS1, MCM2, MCM4, MCM6, MCTS1, MINPP1, MOGS, MOV10, MROH1, MSH2,
MSN, MTA2, MVB12A, MX1, MYH11, MYH14, MYH9, MYL12B, MYL6, MYL6B, MYO18A, MYO1B, MYO1C, MYO1F, MYO6, NAA15, NACA, NADSYN1, NAP1L1, NCAPG, NCKAP1, NCKAP1L, NCSTN, NDUFS1, NEDD4,
NEK9, NIBAN1, NIPSNAP1, NIPSNAP2, NOMO1, NONO, NPM1, NRDC, NSDHL, NSF, NTPCR, NUCLEOLIN, NUDT4, OGDH, OGDHL, OGFOD1, OLA1, OPLAH, OSBP, OTULINL, OXSR1, PABPC1, PABPC3, PABPC4, PAFAH1B1,
PAICS, PAN2, PCBP1, PCBP2, PCNA, PDCD6, PDCD6IP, PDHA1, PDHB, PDIA3, PDIA4, PDIA6, PDS5A, PDXK, PDZD8, PFKFB2, PFKL, PFKM, PFKP, PGAM1, PHB1, PHGDH, PHLDB1, PIGS, PIP4K2C,
PITPNB, PKM, PKN2, PLA2G4A, PLAA, PLCD3, PLEK2, PLIN3, PLLP, PLOD1, PLPBP, PLS1, PLS3, POLD1, POTEE, PPA2, PPIA, PPIB, PPP1CA, PPP1CB, PPP1CC, PPP2CB, PPP2R1A, PPP2R2A, PPT1,
PRDX1, PRKACA, PRKACB, PRKAG1, PRKCA, PRKCD, PRKDC, PRMT1, PRMT5, PRPS2, PRR4, PSMC3, PSMC4, PSMC5, PSMC6, PSMD1, PSMD11, PSMD12, PSMD13, PSMD14, PSMD2, PSMD3, PSMD6, PSMD7, PTER,
PTGES2, PTK2B, PTPN9, PYGB, QARS, RAB10, RAB11A, RAB11B, RAB5B, RAB5C, RAB6A, RAB7A, RABL6, RAC1, RAC2, RACK1, RALA, RALB, RAN, RANBP1, RARS1, RBBP4, RCC2, REPS1, RHEB,
RNF20, RNH1, RNPEP, RPA1, RPA2, RPA3, RPLP0, RPN1, RPN2, RPS6KA1, RPS6KA2, RPS6KA3, RRAS, RRM1, RSU1, SAR1A, SARNP, SART3, SCAMP3, SCCPDH, SCFD2, SCP2, SCYL1, SDHA, SEC22B,
SEC23A, SEC23B, SEC63, SEPTIN11, SEPTIN2, SEPTIN7, SEPTIN9, SERBP1, SERPINB1, SERPINB6, SERPINB8, SERPINH1, SET, SF3A1, SFXN1, SFXN3, SGPL1, SGTA, SH3BP1, SLC1A5, SLC25A1, SLC25A12, SLC25A13, SLC25A24, SLC25A3,
SLC25A5, SLC3A2, SLC7A5, SMARCB1, SMG1, SNAPIN, SNRPF, SNX2, SNX5, SP1, SPTAN1, SPTBN1, SQOR, SRP14, SRP54, SRP68, SRP72, SRP9, SRPK1, SRPRA, SSRP1, ST13P4, STARD10, STAT1, STAT3,
STRN3, STXBP2, STXBP5, SUMO3, SUN2, SUPT16H, SURF4, SYNCRIP, SYNJ1, TAGLN2, TALDO1, TARS1, TBC1D4, TBCB, TECR, TFRC, TIMM50, TKFC, TLN1, TMEM109, TMEM33, TMOD2, TMOD3, TMPO, TNPO1,
TNPO2, TP53I3, TPD52, TPD52L2, TPM3, TPP1, TPT1, TRAP1, TRIM28, TRIP13, TSPAN8, TTC39B, TUBAL3, TUBB1, TUBB3, TUBB4A, TUBB8, TUFM, UBA1, UBA7, UBC, UBE2N, UBE2O, UBE3C, UBQLN1,
UBXN1, UCK2, UNC45A, UQCRC2, USP15, VAC14, VARS1, VCP, VDAC2, VPS35, VPS51, VSNL1, VTA1, WASHC5, WDR11, WDR77, XPO1, XPO4, XPO5, XPO7, XPOT, XRCC4, XRCC5, XRCC6, YWHAH,
ZC3H15, ZMPSTE24, ZW10, ZWILCH
